Organism: Homo sapiens
Source: Harmonizome dataset TISSUES Text-mining Tissue Protein Expression Evidence Scores
Set type: tissue
Association: protein-tissue associations from automated text-mining of biomedical literature
Measurement: association by text-mining

Genes (7):
TNNI3, TNNT2, AFP, DNTT, PCNA, CD34, TGFB1

Gene set: rhabdomyocyte
Large single cells, either cylindrical or prismatic in shape, that form the basic unit of muscle tissue. They consist of a soft contractile substance enclosed in a tubular sheath. (BRENDA Tissue and Enzyme Source Ontology, BTO_0002915)
